breast disease
Homo sapiens, DISEASES (Jensen lab), knowledge channel; confidence from 1 to 5

A disease of anatomical entity that is located in the breast.

Identifier: DOID:3463
Synonyms: breast diseases; endocrine breast disease; endocrine breast diseases
Parent terms: is a skin disease
Child terms with annotated genes: gynecomastia (3); Breast Neoplasms (26)

Genes annotated directly: confidence 5, MedlinePlus (26):
FGFR2, PTEN, CYP19A1, BRCA2, BRCA1, STK11, TOX3, BARD1, BRIP1, CHEK2, CTLA4, LSP1, RAD51, PALB2, MAP3K1, ATM, XRCC3, NBN, XRCC2, RAD51C, TP53, H19, CDH1, TERT, CASP8,
MRE11

Further genes annotated to more specific terms (2):
- HSD17B3 (hydroxysteroid 17-beta dehydrogenase 3)
- HSD17B4 (hydroxysteroid 17-beta dehydrogenase 4)
